Variola virus hypothetical protein (gene: C18L)
Homo sapiens, Enrichr library Virus-Host PPI P-HIPSTer 2020

Set type: human proteins that interact, or are predicted to interact, with a virus or viral protein
Resource: http://phipster.org/

Genes (9):
AP1B1, AP1G1, AP1G2, AP2A1, AP2A2, AP2B1, GGA1, GGA2, GGA3
